GO term: positive regulation of isotype switching to IgA isotypes
Species: Sus scrofa
Database: Gene Ontology annotations
Description: Any process that activates or increases the frequency, rate or extent of isotype switching to IgA isotypes.
Identifier: GO:0048298
Synonyms: positive regulation of class switch recombination to IgA isotypes; positive regulation of class switching to IgA isotypes; positive regulation of isotype switch recombination to IgA isotypes; up regulation of isotype switching to IgA isotypes; up-regulation of isotype switching to IgA isotypes; upregulation of isotype switching to IgA isotypes
Parent terms: is a positive regulation of isotype switching; is a regulation of isotype switching to IgA isotypes
Regulates: positively regulates isotype switching to IgA isotypes
Aspect: biological process
Evidence codes: IBA biological aspect of ancestor; IEA electronic annotation; ISS sequence or structural similarity

Genes annotated directly (4):
- MSH2 (mutS homolog 2): involved in, IEA
- PMS2 (PMS1 homolog 2, mismatch repair system component): involved in, IEA
- TGFB1 (transforming growth factor beta 1): involved in, ISS
- TNFSF13 (TNF superfamily member 13): involved in, IBA; IEA
